Disease: congenital myopathy 22B
Species: Xenopus laevis
Database: Alliance of Genome Resources disease annotations
Description: A congenital myopathy that is characterized by in utero onset of severe muscle weakness manifest as fetal akinesia and that has material basis in homozygous or compound heterozygous mutation in the SCN4A gene on chromosome 17q23.
Identifier: DOID:0081355
Synonyms: CMYO22B; CMYP22B; congenital myopathy 22B, severe fetal
Parent terms: is a autosomal recessive disease; is a congenital myopathy
Evidence codes: IEA electronic annotation

Associated genes (2):
- scn4a.L (sodium channel, voltage gated, type IV alpha subunit L homeolog): implicated via orthology, IEA based on SCN4A (Hsa)
- scn4a.S (sodium channel, voltage gated, type IV alpha subunit S homeolog): implicated via orthology, IEA based on SCN4A (Hsa)
